Organism: Xenopus tropicalis
Source: Gene Ontology annotations
Aspect: biological process
Evidence codes: IBA biological aspect of ancestor; IEA electronic annotation

Genes annotated directly (2):
- rbks (ribokinase): acts upstream of or within, IEA
- gpi (glucose-6-phosphate isomerase): acts upstream of or within, IEA | involved in, IBA

Genes annotated directly: involved in, IBA (10):
- LOC100493823
- gck (glucokinase (hexokinase 4))
- g6pc1 (glucose-6-phosphatase, catalytic subunit 1, gene 1)
- LOC100492955 (hexokinase-2)
- g6pc1.2 (glucose-6-phosphatase, catalytic subunit 1, gene 2)
- hk3 (hexokinase 3)
- g6pc1.3 (glucose-6-phosphatase, catalytic subunit 1, gene 3)
- hk1 (hexokinase 1)
- hkdc1 (hexokinase domain containing 1)
- g6pc3 (glucose 6 phosphatase, catalytic 3)

Further genes annotated to more specific terms (10):
shpk, pgd, h6pd, g6pd, tkt, rpia, LOC105947067, pgls, rpe, taldo1

GO term: glucose 6-phosphate metabolic process
The chemical reactions and pathways involving glucose 6-phosphate, a monophosphorylated derivative of glucose with the phosphate group attached to C-6.
Identifier: GO:0051156
Synonyms: glucose 6-phosphate metabolism
Parent terms: is a organophosphate metabolic process; is a carbohydrate derivative metabolic process
Child terms with annotated genes: pentose-phosphate shunt (10)
